GO term: negative regulation of attachment of mitotic spindle microtubules to kinetochore
Species: Candida albicans SC5314
Database: Gene Ontology annotations
Description: Any process that stops, prevents or reduces the frequency, rate or extent of attachment of spindle microtubules to kinetochore involved in mitotic sister chromatid segregation.
Identifier: GO:1902424
Synonyms: down regulation of attachment of spindle microtubules to kinetochore involved in mitosis; down regulation of attachment of spindle microtubules to kinetochore involved in mitotic sister chromatid segregation; down regulation of attachment of spindle microtubules to mitotic chromosome; down-regulation of attachment of spindle microtubules to kinetochore involved in mitosis; down-regulation of attachment of spindle microtubules to kinetochore involved in mitotic sister chromatid segregation; down-regulation of attachment of spindle microtubules to mitotic chromosome
Parent terms: is a negative regulation of attachment of spindle microtubules to kinetochore; is a regulation of attachment of mitotic spindle microtubules to kinetochore
Regulates: negatively regulates attachment of mitotic spindle microtubules to kinetochore
Aspect: biological process
Evidence codes: IEA electronic annotation

Genes annotated directly (1):
- CDC28 (cyclin-dependent serine/threonine-protein kinase): acts upstream of or within, IEA
